NKAPD1 (Homo sapiens): relations recorded in curated interaction databases

NKAPD1 interacts with AAMP (BioGRID) [PMID 21516116]; ACIN1 (IntAct/BioGRID) [PMID 28514442, 33961781]; ACTN1 (IntAct/BioGRID) [PMID 32296183]; ACTN2 (IntAct/BioGRID) [PMID 32296183]; ACTN3 (IntAct/BioGRID) [PMID 32296183]; ADARB1 (BioGRID) [PMID 33961781]; AGPAT3 (IntAct/BioGRID) [PMID 32296183]; ANAPC15 (BioGRID) [PMID 33961781]; ANKRD50 (BioGRID) [PMID 33961781]; AP1M1 (IntAct/BioGRID) [PMID 32296183]; AP2A1 (IntAct/BioGRID) [PMID 28514442]; AP2M1 (IntAct/BioGRID) [PMID 32296183]; AQR (IntAct/BioGRID) [PMID 28514442, 33961781]; ARGLU1 (IntAct) [PMID 30698747]; ARL6IP4 (BioGRID) [PMID 32296183]; BCL2L2 (IntAct/BioGRID) [PMID 28514442]; BCL2L2-PABPN1 (IntAct/BioGRID) [PMID 28514442]; BCLAF1 (BioGRID) [PMID 33961781]; BEND7 (IntAct/BioGRID) [PMID 25416956, 32296183]; BUD31 (IntAct/BioGRID) [PMID 28514442, 33961781]; C1orf35 (IntAct/BioGRID) [PMID 32296183]; C9orf78 (IntAct/BioGRID) [PMID 28514442, 33961781]; CACTIN (IntAct/BioGRID) [PMID 28514442, 33961781]; CASC3 (IntAct/BioGRID) [PMID 28514442, 33961781]; CCDC106 (IntAct/BioGRID) [PMID 32296183].
NKAPD1 interacts with CCDC9 (IntAct/BioGRID) [PMID 28514442, 33961781]; CCNL1 (IntAct/BioGRID) [PMID 32296183]; CDC40 (IntAct/BioGRID) [PMID 28514442, 33961781]; CDCA8 (IntAct/BioGRID) [PMID 32296183]; CEP70 (IntAct/BioGRID) [PMID 25416956, 32296183]; CLK2 (IntAct/BioGRID) [PMID 28514442, 33961781]; CLK3 (IntAct/BioGRID) [PMID 28514442, 33961781]; COIL (IntAct/BioGRID) [PMID 32296183]; CRNKL1 (IntAct/BioGRID) [PMID 28514442, 33961781]; CSNK2A1 (IntAct/BioGRID) [PMID 26186194, 28514442, 32707033, 33961781, 36736316]; CSNK2A2 (IntAct/BioGRID) [PMID 23455922, 26186194, 28514442, 32707033, 33961781, 36736316]; CSNK2A3 (BioGRID) [PMID 36736316]; CSNK2B (IntAct/BioGRID) [PMID 26186194, 28514442, 33961781, 35271311]; CT45A1 (IntAct/BioGRID) [PMID 32296183]; CUL3 (IntAct/BioGRID) [PMID 21145461]; CWC22 (IntAct/BioGRID) [PMID 28514442, 33961781]; DDX23 (BioGRID) [PMID 34079125]; DHX35 (IntAct/BioGRID) [PMID 28514442, 33961781]; DHX8 (IntAct/BioGRID) [PMID 26186194, 28514442, 33961781, 34079125]; EIF4A3 (IntAct/BioGRID) [PMID 28514442, 33961781]; ELAVL1 (BioGRID) [PMID 19322201]; ELOA2 (IntAct/BioGRID) [PMID 32296183]; ESS2 (IntAct/BioGRID) [PMID 28514442, 33961781]; EXOSC5 (IntAct/BioGRID) [PMID 32296183]; FAM133A (IntAct/BioGRID) [PMID 32296183].
NKAPD1 interacts with FBL (BioGRID) [PMID 34079125]; FGF8 (IntAct/BioGRID) [PMID 28514442]; FRMD6 (IntAct/BioGRID) [PMID 32296183]; FYTTD1 (IntAct/BioGRID) [PMID 28514442, 33961781]; GAS8 (IntAct/BioGRID) [PMID 32296183]; GNL2 (BioGRID) [PMID 33961781]; GOLGA8K (BioGRID) [PMID 32296183]; GPALPP1 (IntAct/BioGRID) [PMID 28514442, 33961781]; GPATCH1 (IntAct/BioGRID) [PMID 28514442, 33961781]; H2AJ (BioGRID) [PMID 33961781]; H2BC15 (IntAct/BioGRID) [PMID 32296183]; H3C1 (BioGRID) [PMID 36089195]; H3C10 (BioGRID) [PMID 36089195]; H3C11 (BioGRID) [PMID 36089195]; H3C12 (BioGRID) [PMID 36089195]; H3C2 (BioGRID) [PMID 36089195]; H3C3 (BioGRID) [PMID 36089195]; H3C4 (BioGRID) [PMID 36089195]; H3C6 (BioGRID) [PMID 36089195]; H3C7 (BioGRID) [PMID 36089195]; H3C8 (BioGRID) [PMID 36089195]; HIF1AN (IntAct/BioGRID) [PMID 26972000]; HMGXB4 (IntAct/BioGRID) [PMID 32296183]; HNRNPC (IntAct/BioGRID) [PMID 28514442]; HNRNPCL1 (IntAct/BioGRID) [PMID 28514442, 33961781].
NKAPD1 interacts with IFI27L1 (BioGRID) [PMID 33961781]; IFI6 (BioGRID) [PMID 33961781]; IK (IntAct/BioGRID) [PMID 28514442]; ISY1 (IntAct/BioGRID) [PMID 28514442, 33961781]; JMJD6 (IntAct/BioGRID) [PMID 28514442, 33961781]; JPH3 (BioGRID) [PMID 33961781]; KCMF1 (BioGRID) [PMID 29511261]; KRCC1 (IntAct/BioGRID) [PMID 32296183]; KRTAP19-7 (BioGRID) [PMID 33961781]; LLGL2 (IntAct/BioGRID) [PMID 26496610]; MACROH2A1 (IntAct/BioGRID) [PMID 32296183]; MACROH2A2 (IntAct/BioGRID) [PMID 28514442]; MAGEB2 (BioGRID) [PMID 33961781]; MAGOH (IntAct/BioGRID) [PMID 28514442, 33961781]; MALL (BioGRID) [PMID 33961781]; MAPK8 (IntAct/BioGRID) [PMID 21988832]; MCRS1 (IntAct/BioGRID) [PMID 32296183]; MECP2 (IntAct/BioGRID) [PMID 28514442]; MKRN2 (IntAct/BioGRID) [PMID 28514442, 33961781]; MKRN3 (IntAct/BioGRID) [PMID 21516116]; MYC (BioGRID) [PMID 35013218]; MYCN (BioGRID) [PMID 35013218]; MYO15B (BioGRID) [PMID 32296183]; NCBP1 (IntAct/BioGRID) [PMID 28514442]; NKAP (IntAct/BioGRID) [PMID 28514442].
NKAPD1 interacts with NKAPL (IntAct/BioGRID) [PMID 32296183]; NKTR (IntAct/BioGRID) [PMID 28514442, 33961781]; NOP56 (BioGRID) [PMID 34079125]; NOS1AP (IntAct/BioGRID) [PMID 28514442, 33961781]; NR2C2 (BioGRID) [PMID 30463901]; NSUN4 (IntAct/BioGRID) [PMID 28514442, 33961781]; NXF1 (IntAct/BioGRID) [PMID 32296183]; PABPN1 (IntAct/BioGRID) [PMID 28514442, 33961781]; PARP1 (BioGRID) [PMID 34079125]; PDGFB (IntAct/BioGRID) [PMID 28514442]; PNN (IntAct/BioGRID) [PMID 26186194, 28514442, 33961781]; PPIE (IntAct/BioGRID) [PMID 28514442, 33961781]; PPIG (IntAct/BioGRID) [PMID 28514442, 33961781]; PRP4K (IntAct/BioGRID) [PMID 28514442, 33961781]; PRPF3 (IntAct/BioGRID) [PMID 32296183]; PRPF38A (IntAct/BioGRID) [PMID 28514442, 33961781]; PRPF40A (IntAct/BioGRID) [PMID 32296183]; PURG (BioGRID) [PMID 33961781]; RAF1 (BioGRID) [PMID 36244648]; RALY (IntAct/BioGRID) [PMID 28514442, 33961781]; RBM22 (IntAct/BioGRID) [PMID 28514442, 33961781]; RBM39 (IntAct/BioGRID) [PMID 25416956, 32296183]; RNF151 (IntAct/BioGRID) [PMID 32296183]; RNPS1 (IntAct/BioGRID) [PMID 28514442, 32296183, 33961781]; RP9 (IntAct/BioGRID) [PMID 32296183].
NKAPD1 interacts with RPL31 (BioGRID) [PMID 34079125]; RPS25 (IntAct/BioGRID) [PMID 32296183]; RPS6 (BioGRID) [PMID 34079125]; S100B (IntAct/BioGRID) [PMID 21516116]; SCAF1 (IntAct/BioGRID) [PMID 28514442, 33961781]; SDCBP (IntAct/BioGRID) [PMID 25416956, 32296183]; SDCBP2 (IntAct/BioGRID) [PMID 25416956, 32296183]; SF3A1 (IntAct/BioGRID) [PMID 28514442, 33961781]; SF3A2 (IntAct/BioGRID) [PMID 28514442, 33961781]; SF3A3 (IntAct/BioGRID) [PMID 28514442]; SNRNP25 (IntAct/BioGRID) [PMID 25416956]; SNRNP40 (BioGRID) [PMID 37689310]; SNW1 (IntAct/BioGRID) [PMID 28514442, 33961781]; SREK1IP1 (IntAct/BioGRID) [PMID 32296183]; SRRM1 (IntAct/BioGRID) [PMID 28514442, 33961781]; SRRM2 (IntAct/BioGRID) [PMID 26186194, 28514442, 33961781]; SRSF1 (IntAct/BioGRID) [PMID 28514442, 33961781]; SRSF10 (IntAct/BioGRID) [PMID 28514442, 33961781]; SRSF4 (BioGRID) [PMID 33961781]; SRSF8 (IntAct/BioGRID) [PMID 28514442, 33961781]; SRSF9 (IntAct/BioGRID) [PMID 28514442]; STAC3 (IntAct/BioGRID) [PMID 25416956, 32296183]; STK17A (BioGRID) [PMID 36736316]; STK17B (BioGRID) [PMID 36736316]; SYF2 (IntAct/BioGRID) [PMID 28514442, 33961781].
NKAPD1 interacts with TAF1A (IntAct/BioGRID) [PMID 25416956]; THAP1 (IntAct/BioGRID) [PMID 25416956, 32296183]; THRAP3 (IntAct/BioGRID) [PMID 28514442, 33961781]; TMEM14B (BioGRID) [PMID 33961781]; TPX2 (BioGRID) [PMID 33961781]; TRA2A (IntAct/BioGRID) [PMID 28514442, 33961781]; TRA2B (IntAct/BioGRID) [PMID 28514442, 33961781]; TXLNA (IntAct/BioGRID) [PMID 32296183]; U2AF2 (IntAct/BioGRID) [PMID 32296183]; UBTF (IntAct/BioGRID) [PMID 28514442, 33961781]; WDR83 (IntAct/BioGRID) [PMID 28514442, 33961781]; XAB2 (IntAct/BioGRID) [PMID 28514442, 33961781]; YTHDC1 (IntAct/BioGRID) [PMID 28514442, 33961781]; ZC3H11A (IntAct/BioGRID) [PMID 28514442, 33961781]; ZC3H14 (IntAct/BioGRID) [PMID 28514442, 33961781]; ZC3H3 (IntAct/BioGRID) [PMID 28514442, 33961781]; ZCCHC10 (BioGRID) [PMID 33961781]; ZNF317 (IntAct/BioGRID) [PMID 25416956, 31515488, 32296183]; ZNF41 (IntAct/BioGRID) [PMID 32296183]; ZRANB1 (BioGRID) [PMID 35944360].